GO term: dihydroorotate dehydrogenase activity
Species: Bos taurus
Database: Gene Ontology annotations
Description: Catalysis of the reaction: (S)-dihydroorotate + A = AH(2) + orotate.
Identifier: GO:0004152
Parent terms: is a oxidoreductase activity, acting on the CH-CH group of donors
Child terms with annotated genes: dihydroorotate dehydrogenase (quinone) activity (1)
Aspect: molecular function
Evidence codes: IBA biological aspect of ancestor; IEA electronic annotation

Genes annotated directly (1):
- DHODH (dihydroorotate dehydrogenase (quinone)): enables, IEA; IBA
